Organism: Caenorhabditis elegans
Source: Gene Ontology annotations
Aspect: cellular component
Evidence codes: IBA biological aspect of ancestor

Genes annotated directly (1):
- abch-1 (ABC transporter domain-containing protein): part of, IBA

GO term: ATP-binding cassette (ABC) transporter complex
A complex for the transport of metabolites into and out of the cell, typically comprised of four domains; two membrane-associated domains and two ATP-binding domains at the intracellular face of the membrane, that form a central pore through the plasma membrane. Each of the four core domains may be encoded as a separate polypeptide or the domains can be fused in any one of a number of ways into multidomain polypeptides. In Bacteria and Archaebacteria, ABC transporters also include substrate binding proteins to bind substrate external to the cytoplasm and deliver it to the transporter.
Identifier: GO:0043190
Parent terms: is a ATPase dependent transmembrane transport complex; is a plasma membrane protein complex
